Organism: Mus musculus
Source: Gene Ontology annotations
Aspect: cellular component
Evidence codes: IEA electronic annotation

Genes annotated directly (2):
- Polr3b: part of, IEA
- Polr3h: part of, IEA

Further genes annotated to more specific terms (93):
Gtf2f2, Taf12, Taf2, Taf6l, Polr1a, Polr2a, Paf1, Gtf2e1, Polr3d, Polr3k, Atxn7l3, Polr1c, Supt3, Kat2a, Tcea1, Polr2l, Taf3, Polr2g, Eny2, Leo1, Polr3c, Cdc73, Pola1, Ercc2, Tada3,
Taf8, Taf7l2, Taf7l, Gtf2f1, Polr2h, Ccnh, Gtf2h5, Gtf2b, Taf13, Polr1f, Taf6, Gtf2h4, Prim2, Mnat1, Gtf2h1, Polr3gl, Taf9b, Polr1d, Polr1b, Taf5l, Polr2f, Polr1g, Polr2d, Polr2k, Polr2i,
Polr1e, Polr3e, Usp22, Skic8, Pola2, Ctr9, Gtf2a2, Taf9, Polr2j, Gtf2e2, Polr1h, Polr2e, Trrap, Prim1, Taf11, Psmc5, Ercc3, Pex2, Polr3g, Tbpl1, Polr3f, Tuft1, Polr2b, Taf10, Polr2c,
Taf5, Taf4b, Polrmt, Cdk7, Crcp, Polr2m, Rtf1, Taf7, Gtf2h3, Polr3a, Taf1, Myzap, Gtf2a1, Taf4, Tbp, Gtf2a1l, Gtf2h2, Atxn7

GO term: DNA-directed RNA polymerase complex
A protein complex that possesses DNA-directed RNA polymerase activity.
Identifier: GO:0000428
Parent terms: is a RNA polymerase complex
Child terms with annotated genes: RNA polymerase III complex (18); RNA polymerase I complex (13); mitochondrial DNA-directed RNA polymerase complex (1); nuclear DNA-directed RNA polymerase complex (75)
